Organism: Mus musculus
Source: miEAA, miRTarBase mature

microRNAs (2):
mmu-miR-511-5p, mmu-miR-129-5p

microRNA set: Zadh2
